Disease: Carcinoma, Granular Cell
Species: Homo sapiens
Database: DisGeNET, all sources
UMLS: C0205644
Class: Neoplastic Process

Score 0.3 or more (116):
- TP53 (tumor protein p53)
- ABL1 (ABL proto-oncogene 1, non-receptor tyrosine kinase)
- ALOX5 (arachidonate 5-lipoxygenase)
- ALOX12B (arachidonate 12-lipoxygenase, 12R type)
- APC (APC regulator of Wnt signaling pathway)
- BIRC5 (baculoviral IAP repeat containing 5)
- APOA1 (apolipoprotein A1)
- APOE (apolipoprotein E)
- AZGP1 (alpha-2-glycoprotein 1, zinc-binding)
- CCND1 (cyclin D1)
- BCL2 (BCL2 apoptosis regulator)
- CEACAM1 (CEA cell adhesion molecule 1)
- CA1 (carbonic anhydrase 1)
- CA2 (carbonic anhydrase 2)
- DDR1 (discoidin domain receptor tyrosine kinase 1)
- CASP8 (caspase 8)
- RUNX3 (RUNX family transcription factor 3)
- CDKN1C (cyclin dependent kinase inhibitor 1C)
- CDKN2A (cyclin dependent kinase inhibitor 2A)
- CKB (creatine kinase B)
- CCN2 (cellular communication network factor 2)
- CTNNB1 (catenin beta 1)
- CYP2A6 (cytochrome P450 family 2 subfamily A member 6)
- CYP2E1 (cytochrome P450 family 2 subfamily E member 1)
- CYP19A1 (cytochrome P450 family 19 subfamily A member 1)
- CYP26A1 (cytochrome P450 family 26 subfamily A member 1)
- DAPK1 (death associated protein kinase 1)
- ACE (angiotensin I converting enzyme)
- DNMT1 (DNA methyltransferase 1)
- EEF2 (eukaryotic translation elongation factor 2)
- EGF (epidermal growth factor)
- EGFR (epidermal growth factor receptor)
- ENO1 (enolase 1)
- ERBB2 (erb-b2 receptor tyrosine kinase 2)
- ESR1 (estrogen receptor 1)
- ESR2 (estrogen receptor 2)
- EFEMP1 (EGF-like fibulin extracellular matrix protein 1)
- FGF9 (fibroblast growth factor 9)
- MTOR (mechanistic target of rapamycin kinase)
- GAST (gastrin)
- GAGE1 (G antigen 1)
- GPX3 (glutathione peroxidase 3)
- GRB7 (growth factor receptor bound protein 7)
- HOXA10 (homeobox A10)
- HSPA8 (heat shock protein family A (Hsp70) member 8)
- HSPD1 (heat shock protein family D (Hsp60) member 1)
- ID3 (inhibitor of DNA binding 3)
- IFNA1 (interferon alpha 1)
- IL1B (interleukin 1 beta)
- CXCL8 (C-X-C motif chemokine ligand 8)
- KCNQ1 (potassium voltage-gated channel subfamily Q member 1)
- KDR (kinase insert domain receptor)
- KRAS (KRas proto-oncogene, GTPase)
- KRT8 (keratin 8)
- MET (MET proto-oncogene, receptor tyrosine kinase)
- MKI67 (marker of proliferation Ki-67)
- KMT2A (lysine methyltransferase 2A)
- MMP14 (matrix metallopeptidase 14)
- MPP1 (MAGUK p55 scaffold protein 1)
- MUC2 (mucin 2, oligomeric mucus/gel-forming)
- MYC (MYC proto-oncogene, bHLH transcription factor)
- NFKB1 (nuclear factor kappa B subunit 1)
- NOS3 (nitric oxide synthase 3)
- NPPA (natriuretic peptide A)
- OGG1 (8-oxoguanine DNA glycosylase)
- PAWR (pro-apoptotic WT1 regulator)
- PCNA (proliferating cell nuclear antigen)
- PGAM1 (phosphoglycerate mutase 1)
- PGR (progesterone receptor)
- PHB1 (prohibitin 1)
- SERPINA1 (serpin family A member 1)
- PIK3CA (phosphatidylinositol-4,5-bisphosphate 3-kinase catalytic subunit alpha)
- PLAU (plasminogen activator, urokinase)
- PPARG (peroxisome proliferator activated receptor gamma)
- PRKD1 (protein kinase D1)
- PRL (prolactin)
- PTEN (phosphatase and tensin homolog)
- PTGER1 (prostaglandin E receptor 1)
- PTGS2 (prostaglandin-endoperoxide synthase 2)
- PTPN11 (protein tyrosine phosphatase non-receptor type 11)
- RARB (retinoic acid receptor beta)
- ROBO1 (roundabout guidance receptor 1)
- SMARCC1 (SWI/SNF related BAF chromatin remodeling complex subunit C1)
- SOD2 (superoxide dismutase 2)
- SPP1 (secreted phosphoprotein 1)
- STAT3 (signal transducer and activator of transcription 3)
- STAT5A (signal transducer and activator of transcription 5A)
- STK11 (serine/threonine kinase 11)
- SYCP1 (synaptonemal complex protein 1)
- TCF7L2 (transcription factor 7 like 2)
- TGFB1 (transforming growth factor beta 1)
- TNF (tumor necrosis factor)
- TPM3 (tropomyosin 3)
- TYRP1 (tyrosinase related protein 1)
- UGT2B17 (UDP glucuronosyltransferase family 2 member B17)
- VEGFA (vascular endothelial growth factor A)
- NCOA3 (nuclear receptor coactivator 3)
- ARID1A (AT-rich interaction domain 1A)
- TP63 (tumor protein p63)
- TNFRSF10A (TNF receptor superfamily member 10a)
- NR1I2 (nuclear receptor subfamily 1 group I member 2)
- SELENBP1 (selenium binding protein 1)
- CYP7B1 (cytochrome P450 family 7 subfamily B member 1)
- MSLN (mesothelin)
- RAMP2 (receptor activity modifying protein 2)
- RASSF1 (Ras association domain family member 1)
- PYCARD (PYD and CARD domain containing)
- PLCE1 (phospholipase C epsilon 1)
- GMPR2 (guanosine monophosphate reductase 2)
- GHRL (ghrelin and obestatin prepropeptide)
- KRT20 (keratin 20)
- GKN1 (gastrokine 1)
- KMT2C (lysine methyltransferase 2C)
- HRH4 (histamine receptor H4)
- FAT4 (FAT atypical cadherin 4)
- VTI1A (vesicle transport through interaction with t-SNAREs 1A)
